protein localization to membrane
Canis lupus familiaris, Gene Ontology annotations

A process in which a protein is transported to, or maintained in, a specific location in a membrane.

Identifier: GO:0072657
Synonyms: protein localisation in membrane; protein localization in membrane
Parent terms: is a intracellular protein localization; is a localization within membrane
Child terms with annotated genes: protein localization to nuclear inner membrane (3); receptor clustering (25); protein import into peroxisome membrane (2); maintenance of protein location in membrane (2); protein localization to plasma membrane (117); guanylate kinase-associated protein clustering (1); postsynaptic density protein 95 clustering (3); neurotransmitter receptor transport to plasma membrane (14); protein localization to membrane raft (2); protein localization to Golgi membrane (5); protein localization to basolateral plasma membrane (3); protein localization to ciliary membrane (10); protein localization to postsynaptic membrane (26); protein localization to cleavage furrow (1); alpha helical protein insertion into mitochondrial outer membrane (1)
Aspect: biological process
Evidence codes: IBA biological aspect of ancestor; IEA electronic annotation

Genes annotated directly (2):
- NMT2 (N-myristoyltransferase 2): involved in, IBA
- NMT1 (N-myristoyltransferase 1): involved in, IBA

Genes annotated directly: involved in, IEA (15):
AP3B1, GGA2, HGS, GGA1, RAB29, WDR19, RRAGA, FERMT2, ABHD17A, RRAGC, PRKAA1, GPHN, SH3PXD2B, ITGB1BP1, RAB32

Genes annotated directly: involved in, IBA; IEA (5):
- HPS6 (HPS6 biogenesis of lysosomal organelles complex 2 subunit 3)
- TM9SF1 (transmembrane 9 superfamily member 1)
- TM9SF2 (transmembrane 9 superfamily member 2)
- TM9SF3 (transmembrane 9 superfamily member 3)
- TM9SF4 (transmembrane 9 superfamily member 4)

Further genes annotated to more specific terms (166):
A0A8I3MNU4, A0A8I3NH79, A0A8I3PKQ4, ACTN2, AGRN, ANK1, ANK2, ANK3, AP4M1, ARFRP1, ARHGAP44, ARL13B, ARL3, ARL5A, ARL5B, ARL5C, ATP1B1, ATP6AP1, BBIP1, BLZF1, C1QL2, C1QL3, C2CD5, CACNG2, CACNG3,
CAV1, CCDC88A, CDH1, CNIH3, CRB3, DLG1, DLG2, DLG3, DLG4, EFR3A, EFR3B, EHD1, EHD2, EHD3, EHD4, EPHA2, ERBB4, ERBIN, EXOC4, EXOC7, EZR, FCHO2, FLOT1, FLOT2, FYB1,
GAK, GAS6, GGA3, GOLGA7, GOLPH3, GOLPH3L, GPR158, GRIP1, GRIP2, GRIPAP1, HYCC1, HYCC2, IFT20, IKBKB, INPP5K, ITGA4, ITGAL, ITGB7, KAT2A, KCNB2, LGI1, LHFPL4, LOC483087, LRP4, LRP6,
LRRC1, LRRC4, LRRC7, MAGI2, MRAP2, MUSK, MYADM, MYO1F, NETO1, NETO2, NHERF1, NHERF2, NHERF4, NKD2, NLGN1, NLGN2, NSF, NUP155, NUP54, OPTN, PACS1, PACS2, PALM, PALS1, PDZK1,
PEX19, PEX3, PHAF1, PICK1, PIGR, PIGW, PIP5K1A, PKP2, PPIL2, PRAM1, PREPL, PRKCI, PRKCZ, PRPH2, RAB10, RAB11A, RAB11FIP3, RAB13, RAB26, RAB31, RAB6A, RAB6B, RAB7A, RAB8A, RABEP1,
RAMP1, RAMP2, RAMP3, RAP1A, RAPSN, RDX, RILPL2, SCN3B, SCRIB, SHANK3, SLMAP, SMURF1, SNAP23, SORL1, SPTBN1, SRPRB, STX1B, STX3, SYNJ2BP, SYS1, TAX1BP3, TMEM147, TMEM150A, TMEM88, TNF,
TOMM70, TRARG1, TRIP11, TSPAN33, TTC7A, TTC7B, VAMP5, VPS35, VWC2, WDR72, ZDHHC23, ZDHHC3, ZDHHC4, ZDHHC5, ZDHHC7, ZFYVE27
